Set: RPL22
Species: Homo sapiens
Database: Enrichr library huMAP
Set type: proteins that physically interact with the named protein or belong to its complex
Resource: http://proteincomplexes.org/

Genes (33):
- RPL14 (ribosomal protein L14)
- RPS25 (ribosomal protein S25)
- RPLP2 (ribosomal protein lateral stalk subunit P2)
- RPL10 (ribosomal protein L10)
- SND1 (staphylococcal nuclease and tudor domain containing 1)
- RPL39 (ribosomal protein L39)
- RPS7 (ribosomal protein S7)
- RPS9 (ribosomal protein S9)
- NOLC1 (nucleolar and coiled-body phosphoprotein 1)
- RPS27A (ribosomal protein S27a)
- HNRNPU (heterogeneous nuclear ribonucleoprotein U)
- RPS20 (ribosomal protein S20)
- RPS4X (ribosomal protein S4 X-linked)
- FAU (FAU ubiquitin like and ribosomal protein S30 fusion)
- RPL30 (ribosomal protein L30)
- RRBP1 (ribosome binding protein 1)
- RPL13 (ribosomal protein L13)
- RPL11 (ribosomal protein L11)
- RPL3 (ribosomal protein L3)
- RPL21 (ribosomal protein L21)
- RPL36AL (ribosomal protein L36a like)
- RPS3A (ribosomal protein S3A)
- RPS27 (ribosomal protein S27)
- TUFM (Tu translation elongation factor, mitochondrial)
- RPS3 (ribosomal protein S3)
- RPL27A (ribosomal protein L27a)
- RPS15 (ribosomal protein S15)
- RPS8 (ribosomal protein S8)
- ATP5F1C (ATP synthase F1 subunit gamma)
- RPS5 (ribosomal protein S5)
- RPL34 (ribosomal protein L34)
- RPS15A (ribosomal protein S15a)
- G3BP1 (G3BP stress granule assembly factor 1)
